GO term: phosphoenolpyruvate carboxykinase (ATP) activity
Species: Candida albicans SC5314
Database: Gene Ontology annotations
Description: Catalysis of the reaction: ATP + oxaloacetate = ADP + CO2 + H+ + phosphoenolpyruvate.
Identifier: GO:0004612
Parent terms: is a phosphoenolpyruvate carboxykinase activity
Aspect: molecular function
Evidence codes: IBA biological aspect of ancestor; ISS sequence or structural similarity

Genes annotated directly (1):
- PCK1 (phosphoenolpyruvate carboxykinase): enables, ISS PMID:9224895; IBA
